Transcription factor: CTCF (CCCTC-binding factor)
Species: Homo sapiens
Database: ChEA3, ReMap ChIP-seq library
Content: genes near the strongest ChIP-seq peaks of the factor, merged over experiments

Putative targets (1454):
ATP5F1D, MIDN, EFNA4, CBARP, EFNA3, WNT1, PTMA, PDZD7, SFXN3, RNU6-940P, GALK1, MIR1244-1, MIR1199, MISP3, WNT10B, GPR3, HIC1, ANTKMT, METRN, WBP2, MIR212, MIR132, CIRBP, C19orf67, ADAM15,
SAMD1, DDN-AS1, CD164L2, NOL3, GIT1, HAPLN2, ANKRD13B, PDLIM7, DDN, HSP90AB1, TRMT112, PRDX5, OVCA2, FCN3, HAGHL, CCDC78, MIR5684, KAZALD1, MATCAP1, TRIM47, HSF4, PALM3, JUNB, TBX2-AS1, LINC02875,
FBXL16, ESRRA, MIR4647, VPS18, DCST1-AS1, NUDT8, UNC13D, MAP3K6, GPATCH4, TBX10, TBX2, PCDHGB2, TRADD, DBN1, PCDHGA4, CCDC88B, FBXL8, SMIM5, SLC35B2, PCDHGA5, SDF2L1, CATSPERZ, MIR7155, SNORD83B, PCDHGA6,
SNORD83A, COXFA4L2, PCDHGB3, PDE4A, PCDHGA7, PCDHGB4, PCDHGB1, LZTS2, LENEP, PCDHGA8, ASIC4, ERCC1, ISYNA1, MIR1181, PTPN6, ZBTB7B, EXOC3L1, RPS21, RAPGEF3, CCDC9B, SGCA, PCDHGB5, CDC37, RNU7-1, TLCD1,
SNORD43, ATF4, PPP1R9B, C12orf57, NEK8, FOSB, ARF3, PLCD3, RNA5SP392, INAFM2, PPM1N, CCDC116, ACBD4, FIBP, RPL3, NOS3, E2F4, PCDHGA3, REXO1, SNORD4B, PCDHGA9, SNORD42A, CCDC85B, LGR6, ZNF213,
NPDC1, YDJC, GMPPA, SNORD4A, CIAO3, TMEM253, RPS19BP1, PRDX2, SHMT2, FLAD1, SSBP4, ENTPD2, ANXA2R, ATP8B3, SNORD42B, CIRBP-AS1, DLL4, PLCB2, MIR4738, ZNRD2-DT, ZNRD2, MIR5787, UNK, CLCF1, ZNF213-AS1,
PRR19, INS, INS-IGF2, FLT3LG, RPL23A, DPH1, FAM89B, PAFAH1B3, ACY3, MIR1909, GNAI2, TMEM88, PCDHGB6, CYB5D1, KCNK4, DOK3, TH, CABLES2, JUND, MIR3188, NXPH4, CTSW, RAB34, MIR4686, SEMA3B-AS1,
SEMA3B, CBX4, PCDHGA2, MIR4513, NDUFV1, WDR24, NRARP, HCFC1R1, ZNF219, THOC6, NDUFV1-DT, TMEM145, PPP1R16A, H3-3B, NFKBIE, FOXH1, LTBP3, RTN2, MIR4258, ALOXE3, DCST1, DCST2, RBPJL, CKS1B, SHC1,
CYB561, CLDN6, DNAJC22, TUBGCP6, STRN4, MATN4, TRAF4, LINC01079, SLC4A9, JMJD8, LINC01962, BAD, HDAC10, LCN15, MIR301B, TNFRSF12A, EHBP1L1, FKRP, RELT, LCN8, SLC48A1, RHOF, HS1BP3, HOXD10, BCL9L,
UPK2, NAXE, MIR130B, CRIP1, PLCB2-AS1, C1QL4, LINC01977, LINC01089, MIR4688, SETD1B, HOXD11, PCDHGA10, LSM4, TEDC1, MIR6872, FUT7, ARMC5, RNASEH2A, PRPSAP1, ABHD15, EFEMP2, MIR6726, STAC3, CSK, MIR152,
IQCN, PHGR1, STUB1, HEXIM1, SPEF1, SETD1A, KIFC2, ATG9B, HOXD12, ELMO3, SCRN2, BCAN, ALOX12B, LINC02481, MIR4314, TRGV4, MIR200CHG, COPZ2, ZNF385A, ZFTRAF1, ITGB7, GPR84, MDK, TRGV3, LMAN1L,
TRGV2, HES7, NR4A1, RN7SKP239, GPT, PUSL1, MIR6782, CENPB, TNFRSF25, CDC25B, ZNF205, IGFBP4, ORAI3, MIR200C, NDUFS2, FAM174C, KCNH2, MIEF1, KDM6B, TRGV5, DDX41, TP53I13, S100P, TMEM250, EXOC3L4,
TOR4A, MIR6757, TRIM65, ADAMTS4, TRGV1, ANKRD63, ANKRD53, MIR141, CEBPB, RPL13A, MAP3K14-AS1, ACAP3, B3GNT9, GRN, MIR5088, TSSC4, SLC33A2, C1QTNF5, NDRG2, MAPK12, DSCAML1, CEBPB-AS1, POLD4, SLC34A1, SH3BP1,
RHBDL1, ARHGEF40, RN7SL160P, MYRF, DHH, ERLN, PRMT1, NR6A1, CTXN1, CLDN9, ABCB8, SMARCD1, PDLIM2, LRRC46, MRPL10, RN7SL688P, FAM171A2, MIR4492, GDF7, GPR137, CDK4, SNORD32A, IFFO1, GRK2, NXPH3,
ABCA2, BEST2, SLC29A1, RTN4RL1, MAPK11, VILL, MARCHF9, LSMEM2, SNORD33, MFRP, RNF26, CHRM4, HOXA7, ZSCAN10, HOXD13, LBHD2, TAMALIN, LTBP4, SNORD34, OLFML2A, MIR6088, KLF16, PCDHGB7, BICDL2, SAMD14,
SNORD35A, SEMA6B, LTB4R2, SAPCD2, C9orf50, VASP, CAPN5, MIR328, PYGO2, PROCA1, CISH, HBEGF, PRKAG1, ADISSP, PLEC, MAPKAPK3, PRKACA, HOXA10-AS, DHRS1, NOP9, MIR6727, NES, RTN4RL2, TRG-AS1, YTHDF1,
MIR4252, PCDHGA1, HOXA3, ALDOA, LAMA5, PPP4C, TMEM151B, NTMT1, MIR196B, MCAM, EIF1, CDH24, CIDEB, TRIM46, LTB4R, KRTCAP2, LINC01126, B4GALT3, HES2, ESPN, FOSL1, ZFP36L2, GLI1, CARM1, PRCD,
PFN3, TNS2, LRRC25, NAB2, LINC01273, HOXD9, HOXA6, SNAPC2, ATXN7L3, UBTF, POLR2L, TSPAN4, SPATA32, BCL6, SAMD11, GBGT1, RHOT2, SPHK1, LINC02908, CFL1, CRIP2, ADSS1, CD63, NEMP1, RARG,
GRK6, MRPL43, CCDC106, LCN6, RDH5, TACR2, TFAP4, RUVBL2, DPM2, GYS1, TWNK, RNU6-1238P, NANOS3, HM13, KRI1, EHD1, FHOD1, NOP2, RHOV, HSD11B2, PIP5KL1, ZNF581, RPL22, CORO6, SURF1,
SURF2, ZNF580, MYO15B, AGRN, ADM5, TGFBR3L, RNF207, NHERF1, MIR3615, CDKN2D, MIR375, MIR6784, REEP4, MIR6722, MEGF8, MIR145, NDOR1, TMEM203, PLCB3, PRR14, CYP27B1, NFE2L1, RNF208, TMEM198, CYB561D1,
LIPE, MIF4GD, SNORD36C, LINC02354, OSBPL7, TPRN, CHPF, SNORD36A, RPS11, AHDC1, PER1, CBX8, SNORD36B, HR, TRPM5, LINC02870, NHERF2, TBX6, HOXA9, ATN1, EGFL7, MIR4321, SNORD24, RALGDS, ZMYND10,
PPOX, CD151, PPP1R14B, TLCD3B, RN7SL513P, PRR7-AS1, SNORD35B, AGAP2, MIR6883, PLK3, AP1G2, CYGB, SCARNA12, CYSRT1, HM13-AS1, HOXC8, ACY1, ZMYND10-AS1, RASSF1, ABHD14B, FCMR, RPL7A, HOXB3, IMPDH1, HOXB6,
MED22, AMH, MUS81, PCDHGA11, IFRD2, HOXC-AS1, DTX4, RASSF1-AS1, NAT9, RNF224, SLC38A12, PLEKHG2, NPPC, MIR611, TEX261, KCTD11, MYMX, FEN1, SCNN1D, IGLV3-21, RPS6KA4, TMEM258, CRYBA2, MIR4724, PAGR1,
TUSC2, GADD45G, CYB561D2, PLEKHG4, HYAL2, MIR150, TROAP, SLC38A3, FADS2, TFAP2A, ABHD14A-ACY1, NPRL2, AKT1, ZBTB42, DISP2, MIR143, MIR23A, PCOLCE-AS1, PCOLCE, CRABP2, HEXIM2, ADAMTSL4, HOXC-AS2, RN7SL219P, LINC02482,
ATP6V1F, MIR27A, EEF1AKMT3, SPATS2, PIH1D1, RIPOR1, CPT1C, DYNLT4, ITGA7, BLOC1S1, MIR4257, MIR24-2, FBRS, NAA80, HYAL3, GNAT1, FLNC-AS1, LCN10, ANKRD13D, ALDH16A1, LYL1, SLC34A3, PRR7, PCBP4, LINC00620,
SLC38A10, HOXC9, MVP, KCNJ9, TGFB1I1, PEAR1, POLR3H, DGKZ, AAAS, EIF2D, SFN, HOXA5, MIR4530, DUSP9, DUSP7, GGA3, FXYD2, RN7SL687P, LINC00336, AGAP3, MIR192, BTBD19, WDR38, CDC42BPG, AURKAIP1,
OAZ1, SPACDR, TSPAN31, HOXB5, MIR194-2, JSRP1, OMP, LTO1, MRPS7, MIR196A2, LINC01391, VAMP2, RN7SL45P, YIF1A, MIR1238, LINC00482, CRACR2B, FKBP2, EMP3, BCAT2, METTL1, RCOR2, ODAD1, EGR3, HOXC6,
ABHD15-AS1, HDAC7, NPW, GATD1, ZNF598, ZFAND2A, RNU7-140P, ZDHHC1, LRRC45, ATP6V1B1-AS1, PTPN7, TMEM141, PRRT2, C8orf58, CENPX, KEAP1, TMEM95, TMC6, RECQL4, CPLX3, TMEM151A, RPL29, PLEKHJ1, INHBE, NKPD1,
MIR4761, IGLV3-22, LRRC14, STARD3, CREB3, RAB1B, PBXIP1, TLN1, TMUB1, CNIH2, ARHGEF17, MIR6853, SF3A2, FOXD2-AS1, UNC45A, ZFHX2, VEGFA, FOXD2, SNHG16, SSNA1, ACAP1, CDC42EP1, YPEL3, ANAPC2, TIMM44,
TMEM107, THTPA, HOXA10, IRF3, TPGS1, C16orf86, ENKD1, ANKMY1, C19orf38, MIR6789, FMNL1, IL40, TCEA2, MIR5689HG, ST6GALNAC4, TMED1, ZFP36, SRSF9, NEURL4, SOX18, HOXB8, DYNLL1, TRIM7, PGPEP1, LINC00518,
TMC8, SNORD1C, LRRC71, HYAL1, TUBGCP2, RNPEPL1, IGLV3-19, PNPLA2, IRS1, KCNK7, MIR3960, HOXC4, PARD6A, FASTK, ABHD14A, GATC, CDK9, TRIAP1, TNNT1, SHKBP1, SP6, BCL2L12, ACD, NAA10, ARHGAP4,
ISG15, BORCS6, LINGO1-AS1, RAC3, SYT7, F12, RN7SL2, TOP2A, PCDHA6, MIR4254, HDAC5, CCDC24, TM7SF2, LRCH4, MRPL38, BIRC7, MIR6756, GRIN3B, STAC2, EVX2, MAZ, HES4, PIP5K1C, ESAM, ZNF511-PRAP1,
MUC1, SELENOS, MIR194-2HG, CHMP6, SFTPC, BAK1, SNORA52, MIR1227, SNORD118, H2AX, LGI3, MMP25, COL16A1, MOSPD3, RPL35, SURF4, PCDHA7, IGFBP5, GREP1, MRPL4, ZNF319, RENBP, REXO4, PIDD1, ARPC5L,
STKLD1, RPLP2, ADGRB2, KHK, NFKB2, FCGRT, MIR181C, ZNF511, PER2, PRSS22, IGLV2-23, VEGFB, FCER1G, SCARNA11, MIR6798, TUBB4B, PCDHA5, RNU6-252P, LINC01220, MAN2A2, MXRA8, CKB, MIR181D, FOXL2, C1QTNF6,
FMOD, OGFR-AS1, PCDHA8, USP21, ATG4D, HOXC-AS3, TMEM115, LINC01786, FOXL2NB, IGF2, RHEBL1, OGFR, TWF2, SMUG1, ASIC3, FPGS, FLYWCH2, TALDO1, ADAMTS13, MIR126, NAGLU, SAP25, USB1, SUSD2, MARS1,
HOXC10, TBC1D10C, HTR6, CD248, DVL1, HOXD8, C2CD2L, DNAJC4, WDR90, FBXO24, HDDC3, MRFAP1L1, INTS11, CPTP, HSD17B1, CIC, CENPM, MIR3189, ATP8B2, PCDH12, CXCL17, SLC4A2, HSD3B7, PTGER1, AMIGO1,
U2AF2, HES3, PPM1J, IGSF8, ATG16L2, ICAM2, CEND1, GRINA, RNU6-384P, CCDC184, SLC61A1, PDK2, LRG1, RAB40C, CDK5, GGT6, DYRK3, VPS11, TCAP, DNMT1, S1PR2, SLC9A5, ATXN1, TRPT1, IGF2-AS,
PFKL, LMBR1L, MIR92B, MIR4322, UBE2J2, RNU1-22P, C17orf107, ZNF843, SNHG7, MXD3, NUDT22, SNORD1B, HYOU1, SLC25A22, MINCR, CHRNE, SLC7A10, ASIC1, MIR3196, TAS1R3, ARHGEF16, PHB2, ICMT-DT, ZNF696, PDXP,
EBI3, PANO1, MIR4743, TRGV8, MIR130A, NELFB, ICMT, FXYD1, SIVA1, NR1D1, LGI4, MIR5093, EMG1, UCKL1, EPOR, SEMA4A, CSAD, MIR6808, RN7SL499P, MIR4505, WDR18, MIR6892, FEV, GDF11, IL27RA,
MIR3132, SNORD1A, FXYD7, RHBDF2, UAP1L1, ZNF740, SMARCD2, MIR6813, RNU6-487P, MIR7975, ZYX, TNNI3, SNORA17A, MIR589, VSIG2, SH2D3C, KCNC1, SHF, RN7SL3, CIMIP2A, TSC22D4, ASB8, STPG3-AS1, ZMIZ1, ZMIZ1-AS1,
BEST4, TRMT61A, BMP1, GLIS2, MMP14, RHOC, UCKL1-AS1, AANAT, RABAC1, GPD1, GGA1, PSMB7, APC2, UBE2O, PEDS1, RIN1, VIPR1-AS1, MIR1228, PCM1, PEDS1-UBE2V1, COL9A3, ADAMTS1, STPG3, ZDHHC4, GSTP1,
PLP2, SYNGR3, IGLV3-16, MAP2K7, NEMF, RABGGTA, HOXA11-AS, EEF1AKMT4-ECE2, ZNHIT2, ALG3, SLC6A9, C3orf18, MYBBP1A, HTD2, RPP14, HMBS, EFNA2, DUSP28, GFER, NOXO1, MIR3198-2, TFAP2A-AS1, CCDC183, COL1A1, MIR5689,
PCDHA4, PNMT, MMP17, CRELD1, CAPN10-DT, CCDC194, ESYT1, CAPN10, ZNF771, ZC3H10, GNAS-AS1, ATP6V0B, ZNF689, ENDOU, DCXR, TYK2, C1QTNF1-AS1, IRF1, RNU6-574P, SLC17A7, FNDC9, NUDT14, NUDT18, MIR4653, TMEM184A,
MIR6760, TXNRD2, GRIN2C, TSPOAP1-AS1, PDE4C, TNNI2, LHB, CAPN2, DPF1, MIR7850, AP1S1, MAST1, PCDHA9, C1QTNF1, HMGA1, EEF2K, FBXL19-AS1, ZDHHC18, LIN7B, HOXA11, AMZ1, SEPTIN1, GRID1, CSH2, KMT2D,
CXXC5-AS1, MMP25-AS1, FBXL19, CDC34, COMT, NHLRC4, PIGQ, LINC01451, CHD5, ANKRD52, P3H1, MIR6835, RNF14, CLP1, PPM1F, PITPNC1, UTP11, MRGBP, FBXW5, ZNF784, C8G, VGF, TNNT2, IGLV3-25, DPH2,
ACP2, C1orf50, COX6A1, RPL41, RNU5E-6P, FGL1, RGS19, PPM1M, ADCY4, HEMK1, IGLV11-55, CCAR2, ACOT7, PPP1R12C, TBC1D24, MKNK1-AS1, B4GALT2, ZNF512B, OPRL1, PPP1R1B, PRICKLE3, ZBTB39, EDN2, TAFA3, PLIN5,
RTBDN, TACC3, ASTL, SURF6, PNKD, WDR6, TLR9, LINC00523, MRPL34, AAMP, INF2, MAGIX, MYL3, CAMK1G, RPS15, YPEL4, TMEM129, FLYWCH1, NR1H3, NDUFB10, LRP1, C19orf25, C14orf119, GPS2, IGLV6-57,
NTN3, LINC01730, SWSAP1, ATXN7L2, PRELID1, DNAJB12, BTG2, RAB24, NAA40, BRMS1, PPDPF, CLDN19, SNORA10, IGLV2-18, CHD3, BTG2-DT, SP7, SNORA64, KLC2, MIR1224, PTH1R, EMILIN1, NAA38, CSHL1, GH1,
LINC01983, BCL6B, TSPOAP1, PRPH, NECTIN1, TPM4, ZBTB35, RARA, PKMYT1, RPS2, FBXL9P, TMEM208, SYTL1, BAIAP3, LRP10, SNHG9, TIPE1, LMNA, HID1-AS1, CLEC16A, CXXC5, RPL3L, LINC01855, INTS15, TONSL,
CES2, CIAO2B, SNORA78, TJP3, MIR497HG, CCDC107, PCDHB9, S1PR5, EXOSC2, LINC00677, MIR6728, HAPLN3, GH2, KCNJ10, LCN12, ARFGAP2, TSFM, ARSA, HOXB9, NPC2, TPI1, LRRC24, MIR7112, RHOD, MIR6843,
MEX3A, PDGFRA, MIR6793, RN7SKP259, ACIN1, PIEZO1, MIR497, ZNF593, COQ10A, TMUB2, PSMG3-AS1, KCNJ11, AJUBA, ISCA2, TRIP10, MIR195, TNFAIP2, MARVELD1, GPR108, PCDHB10, C19orf73, C1orf232, MIR6829, IPO13, MIR6791,
SPRYD3, PYGM, B4GAT1, BCAS4, CLCNKB, APOA2, RNF151, SYT8, ASB16-AS1, SCX, SLC39A5, SH3BGRL3, FAM131C, BCL11A, MRPL12, DPAGT1, WNT7B, PPFIA3, MIATNB, CLPB, USP5, MIR4478, CDCA3, MMP15, DDA1,
MIR6745, COL12A1, POU3F1, SEMA3G, DUSP2, TAF7, PSMG3, MIR4666A, SERPINH1, MVB12A, BISPR, BST2, TBC1D14, HID1, KLHL30, NOC2L, TMEM105, SLC25A10, KLF11, FGR, PPIL2, TSC2, SELENON, CANT1, MIR153-1,
KIF26A, ZNF839, ARTN, AIPL1, MIR6513, TMEM8B, PSMB10, SNORA80C, MED24, HINT2, PRR35, RGMB, MIR6809, NTHL1, NYAP1, TTC24, PDGFRB, NHEJ1, ABHD8, RN7SL473P, BACC1, DNAJB2, RPL38, UFC1, THRA,
SLC23A3, PCDHB16, IL24, RRAD, TP53I11, H2BC26, TSR3, CTRL, GNPTG, MPV17L2, SNORD15B, SPR, NABP2, AQP10, TBL3, FHL3, EGLN2, ENGASE, CISTR, PRICKLE4, LRP3, PLXNB1, FADS3, RNF41, MIR142,
VESTAR, HOXB4, IGFBP3, MIR6750, ABTB1, MIR6768, DNAAF3, RSAD1, MRPL52, H2AC25, MRPL53, SLC7A7, LINC00311, MMP9, RNU6-1248P, SMIM29, NCOA7, MIR10A, HOXB-AS4, GPR142, KLHL17, SIT1, RETREG2, SYNGR2, PCDHA10,
NTRK3-AS1, CD72, PAQR4, KREMEN2, RGS14, RASGRP2, YJU2, ACTB, ROBO3, JPH4, SIGMAR1, PCDHA3, ATP6V0D1, TUBA4A, S100A10, PRRT3-AS1, ZDHHC22, TOMM40L, LINC02255, LCAT, TNFSF13, GALT, SPATA20, SPATA2L, DEXI,
SENP3, PERM1, NDUFAF8, SLC25A19, LKAAEAR1, FRS3, TEPSIN, OR2V2, S100A6, IP6K3, C8orf82, CERCAM, KANK3, PIGZ, RPS3, GP1BB, AGRP, RAB25, ANKRD60, ARID3C, THEM6, ZNF185, SNORD15A, FIMP1, IGLV2-14,
IFI30, DOC2A, TTC31, DEPP1
